Gene set: vulva adenocarcinoma
Species: Homo sapiens
Database: Harmonizome dataset DISEASES Text-mining Gene-Disease Association Evidence Scores
Description: A vulva carcinoma that derives_from epithelial cells of glandular origin. (Human Disease Ontology, DOID_2098)
Set type: disease
Association: gene-disease associations from automated text-mining of biomedical literature
Measurement: association by text-mining

Genes (9):
PIP, KRT20, KRT7, UPK3A, ERBB2, ITGA2, CD86, FOXP3, PGR
